microRNA set: TM9SF4
Species: Homo sapiens
Database: miEAA, miRTarBase mature

microRNAs (51):
hsa-miR-1207-5p, hsa-miR-1226-3p, hsa-miR-1229-3p, hsa-miR-1237-3p, hsa-miR-1248, hsa-miR-125b-2-3p, hsa-miR-141-5p, hsa-miR-184, hsa-miR-185-5p, hsa-miR-216b-5p, hsa-miR-3123, hsa-miR-3131, hsa-miR-3162-5p, hsa-miR-342-3p, hsa-miR-3616-3p, hsa-miR-4270, hsa-miR-4306, hsa-miR-4311, hsa-miR-4421, hsa-miR-4436b-3p, hsa-miR-4441, hsa-miR-4456, hsa-miR-4457, hsa-miR-4632-5p, hsa-miR-4644,
hsa-miR-4724-3p, hsa-miR-4763-3p, hsa-miR-513b-5p, hsa-miR-516a-3p, hsa-miR-516b-3p, hsa-miR-5584-5p, hsa-miR-5699-3p, hsa-miR-611, hsa-miR-6721-5p, hsa-miR-6731-5p, hsa-miR-6735-5p, hsa-miR-6748-3p, hsa-miR-6750-5p, hsa-miR-6754-5p, hsa-miR-6758-5p, hsa-miR-6760-5p, hsa-miR-6815-3p, hsa-miR-6822-5p, hsa-miR-6856-5p, hsa-miR-6868-3p, hsa-miR-6879-5p, hsa-miR-7152-5p, hsa-miR-7162-5p, hsa-miR-7843-5p, hsa-miR-8085,
hsa-miR-9500
